GO term: hyaluronan synthase activity
Species: Gallus gallus
Database: Gene Ontology annotations
Description: Catalysis of the reaction: UDP-D-glucuronate + UDP-N-acetyl-D-glucosamine = [beta-N-acetyl-D-glucosaminyl-(1->4)-beta-D-glucuronosyl-(1->3)](n) + 2n UDP.
Identifier: GO:0050501
Parent terms: is a UDP-glycosyltransferase activity; is a hexosyltransferase activity
Aspect: molecular function
Evidence codes: IBA biological aspect of ancestor; IEA electronic annotation; ISS sequence or structural similarity

Genes annotated directly (2):
- HAS2 (hyaluronan synthase 2): enables, IEA; IBA; ISS
- HAS3 (hyaluronan synthase 3): enables, IBA; IEA; ISS
